# tail-anchored membrane protein insertion into ER membrane

Organism: Bos taurus
Source: Gene Ontology annotations
Aspect: biological process
Evidence codes: IBA biological aspect of ancestor; IEA electronic annotation; ISS sequence or structural similarity

A process of protein insertion into the endoplasmic reticulum (ER) membrane in which a tail-anchored (TA) transmembrane protein is incorporated into an endoplasmic reticulum (ER) membrane. TA transmembrane protein, also named type II transmembrane proteins, contain a single C- terminal transmembrane region.

Genes annotated directly (19):
- A0A3Q1NMV1: involved in, IBA
- EMC2 (ER membrane protein complex subunit 2): involved in, IEA; ISS; IBA
- CAMLG (calcium modulating ligand): involved in, IEA
- EMC7 (ER membrane protein complex subunit 7): involved in, ISS
- EMC1 (ER membrane protein complex subunit 1): involved in, IBA; IEA
- EMC3 (ER membrane protein complex subunit 3): involved in, ISS; IBA; IEA
- GET3 (guided entry of tail-anchored proteins factor 3, ATPase): involved in, ISS; IBA; IEA
- ASNA1: involved in, IEA
- GET1 (guided entry of tail-anchored proteins factor 1): involved in, IEA; IBA
- EMC8 (ER membrane protein complex subunit 8): involved in, IBA; IEA; ISS
- EMC10 (ER membrane protein complex subunit 10): involved in, ISS; IBA
- GET4 (guided entry of tail-anchored proteins factor 4): involved in, ISS
- BAG6 (BAG cochaperone 6): involved in, IEA
- SGTA (small glutamine rich tetratricopeptide repeat co-chaperone alpha): involved in, ISS
- LOC112447392 (ER membrane protein complex subunit 5-like): involved in, IBA
- EMC6 (ER membrane protein complex subunit 6): involved in, IBA; IEA; ISS
- MMGT1 (membrane magnesium transporter 1): involved in, ISS; IBA
- EMC4 (ER membrane protein complex subunit 4): involved in, ISS; IEA
- EMC9 (ER membrane protein complex subunit 9): involved in, IBA; IEA

Identifier: GO:0071816
Synonyms: protein insertion of tail-anchored membrane proteins into ER membrane; tail-anchored membrane protein insertion into endoplasmic reticulum membrane; type II transmembrane protein insertion into ER membrane
Parent terms: is a protein insertion into ER membrane
